Compounds and their targets, Probes & Drugs
Organism: Homo sapiens

PD194490: NME1 (inhibitor; covalent)
IMP-1002: NMT (biochemical pActivity 7.47)
Compound 34c [PMID 24641010]: NMT (inhibitor; biochemical pActivity 7.94)
PD007420: NMT1 (biochemical pActivity 4.52); NMT2 (biochemical pActivity 4.52)
SC-58272: NMT1 (biochemical pActivity 6.08); NMT2 (biochemical pActivity 6.08)
(S-(2-oxo)pentadecyl-CoA): NMT1 (biochemical pActivity 7.3)
PD128470: NMT1 (biochemical pActivity 8.24); NMT2 (biochemical pActivity 8.25)
NMT-IN-7: NMT1 (inhibitor; biochemical pActivity 8.66)
MYX1715: NMT1 (inhibitor; biochemical pActivity 8.82)
IMP-1088: NMT1 (inhibitor; biochemical pActivity 9.0); NMT2 (inhibitor; biochemical pActivity 9.68)
NM4-C16: NMUR1 (agonist; biochemical pActivity 6.3); NMUR2 (agonist; biochemical pActivity 6.1)
neuromedin U-8: NMUR1 (agonist; biochemical pActivity 8.5); NMUR2 (agonist; biochemical pActivity 8.1)
PMID24999562C8d: NMUR1 (agonist; biochemical pActivity 8.5; cellular pActivity 8.72)
[125I]neuromedin U-23 (rat): NMUR1 (agonist; biochemical pActivity 9.3); NMUR2 (agonist; biochemical pActivity 9.1)
CPN-267: NMUR1 (agonist; biochemical pActivity 9.6)
CPN-223: NMUR1 (partial agonist; biochemical pActivity 8.49)
compound NRA 4 [PMID: 25262941]: NMUR2 (agonist; biochemical pActivity 4.85; cellular pActivity 4.85)
PMID24999562C6b: NMUR2 (agonist; biochemical pActivity 8.5)
NY0116: NMUR2 (agonist; biochemical pActivity 8.77)
[125I]neuromedin U-8 (pig): NMUR2 (agonist; biochemical pActivity 9.2); NMUR1 (agonist; biochemical pActivity 9.0)
Neuromedin U-25 (human): NMUR2 (agonist; biochemical pActivity 9.8; cellular pActivity 8.82); NMUR1 (agonist; biochemical pActivity 10.0; cellular pActivity 9.37)
R-PSOP: NMUR2 (antagonist; biochemical pActivity 7.04)
compound 5d [PMID: 25815150]: NMUR2 (cellular pActivity 8.59); NMUR1 (agonist; biochemical pActivity 10.08; cellular pActivity 10.08)
CPN-219: NMUR2 (cellular pActivity 8.66)
Ademetionine disulfate tosylate: NNMT (biochemical pActivity 4.58)
Trigonellamide: NNMT (biochemical pActivity 5.05)
Bisubstrate Inhibitor 78: NNMT (biochemical pActivity 5.22; cellular pActivity 5.56)
JBSNF-000088: NNMT (biochemical pActivity 5.75; cellular pActivity 5.8)
PD211071: NNMT (biochemical pActivity 7.38; cellular pActivity 7.42)
NNMT inhibitor 14 [PMID: 35904556]: NNMT (inhibitor; biochemical pActivity 7.68; cellular pActivity 7.68)
PD195522: NOCB (inhibitor; covalent)
meso-DAP: NOD1 (agonist)
WAY-329960: NOD1 (biochemical pActivity 4.76; cellular pActivity 4.76); TNF (biochemical pActivity 4.88); NOD2 (biochemical pActivity 4.72)
ML130 Analog: NOD1 (biochemical pActivity 4.85; cellular pActivity 4.85)
PD227982: NOD1 (biochemical pActivity 5.46; cellular pActivity 5.46); LMNA (biochemical pActivity 5.1); AMPC (biochemical pActivity 4.05)
ML130 Analog: NOD1 (biochemical pActivity 5.46; cellular pActivity 5.66); CXCL8 (cellular pActivity 5.62)
ML130 Analog: NOD1 (biochemical pActivity 5.6; cellular pActivity 5.57); CXCL8 (cellular pActivity 5.5)
ML146 Analog: NOD1 (biochemical pActivity 5.9; cellular pActivity 6.03); ALDH1A1 (biochemical pActivity 5.15); CXCL8 (cellular pActivity 5.39)
C12-iE-DAP (hydrochloride): NOD1 (cellular pActivity 10.57)
WAY-649270: NOD1 (cellular pActivity 5.02); NOD2 (cellular pActivity 5.35)
